Relations of Homo sapiens KCNJ10 in curated interaction databases, through Pathway Commons

KCNJ10 interacts with ADO (IntAct/BioGRID) [PMID 26186194, 28514442]; APP (BioGRID) [PMID 21832049]; ARL10 (BioGRID) [PMID 33961781]; BAG1 (IntAct/BioGRID) [PMID 26186194, 28514442]; COPA (BioGRID) [PMID 33961781]; COPB2 (BioGRID) [PMID 26186194]; COPG1 (IntAct/BioGRID) [PMID 26186194, 28514442, 33961781]; COPG2 (BioGRID) [PMID 33961781]; DLG1 (HPRD) [PMID 9148889]; DLG4 (HPRD) [PMID 9148889]; DYNLL1 (BioGRID) [PMID 26186194]; ECT2 (BioGRID) [PMID 31586073]; EDA (BioGRID) [PMID 33961781]; FAM241B (BioGRID) [PMID 33961781]; FZD2 (BioGRID) [PMID 33961781]; GPATCH2 (BioGRID) [PMID 33961781]; GPX8 (BioGRID) [PMID 33961781]; GRAMD1A (BioGRID) [PMID 33961781]; HSPA4 (IntAct/BioGRID) [PMID 28514442]; HSPA8 (IntAct/BioGRID) [PMID 26186194, 28514442]; IL16 (HPRD) [PMID 10479680]; KCNJ11 (BioGRID) [PMID 33961781]; KCNJ12 (BioGRID) [PMID 33961781]; KCNJ16 (IntAct/HPRD) [PMID 12456399, 24561201]; LRRC8E (BioGRID) [PMID 33961781].
KCNJ10 interacts with MAGI1 (IntAct) [PMID 24561201]; MLC1 (BioGRID) [PMID 17628813, 19931615]; PATJ (HPRD) [PMID 9647694]; PDZD8 (BioGRID) [PMID 33961781]; SEC23B (BioGRID) [PMID 26186194]; SEC24A (BioGRID) [PMID 26186194]; SEC24B (BioGRID) [PMID 26186194]; SGCB (BioGRID) [PMID 33961781]; SIAH1 (IntAct/BioGRID) [PMID 25416956]; SNTA1 (BioGRID) [PMID 15123239]; TMED8 (IntAct/BioGRID) [PMID 26186194, 28514442, 33961781]; TMEM128 (BioGRID) [PMID 33961781]; TMUB1 (BioGRID) [PMID 33961781]; TRPV2 (IntAct) [PMID 29719613]; TTC1 (BioGRID) [PMID 26186194]; YTHDF1 (IntAct/BioGRID) [PMID 26186194, 28514442].
KCNJ10 is in a complex with AQP4 (CORUM) [PMID 22328087]; ATP1B1 (CORUM) [PMID 22328087]; HEPACAM (CORUM) [PMID 22328087]; MLC1 (CORUM) [PMID 22328087]; SNTG1 (CORUM) [PMID 22328087]; TRPV4 (CORUM) [PMID 22328087].